# Chromosome 15

Organism: Homo sapiens
Source: miEAA, miRBase Chromosomes precursor

microRNAs (71):
- hsa-mir-4511
- hsa-mir-6881
- hsa-mir-627
- hsa-mir-7973-2
- hsa-mir-631
- hsa-mir-9-3
- hsa-mir-10393
- hsa-mir-7973-1
- hsa-mir-4716
- hsa-mir-4512
- hsa-mir-5701-3
- hsa-mir-5009
- hsa-mir-147b
- hsa-mir-549a
- hsa-mir-6766
- hsa-mir-3118-2
- hsa-mir-548ap
- hsa-mir-4514
- hsa-mir-1272
- hsa-mir-5094
- hsa-mir-4713
- hsa-mir-4508
- hsa-mir-7-2
- hsa-mir-1266
- hsa-mir-1179
- hsa-mir-629
- hsa-mir-4509-1
- hsa-mir-6859-3
- hsa-mir-3942
- hsa-mir-4313
- hsa-mir-7706
- hsa-mir-4311
- hsa-mir-5572
- hsa-mir-12135
- hsa-mir-628
- hsa-mir-4715
- hsa-mir-8063
- hsa-mir-4509-2
- hsa-mir-2116
- hsa-mir-4310
- hsa-mir-5701-2
- hsa-mir-4714
- hsa-mir-4509-3
- hsa-mir-184
- hsa-mir-4712
- hsa-mir-3529
- hsa-mir-4513
- hsa-mir-422a
- hsa-mir-8067
- hsa-mir-4312
- hsa-mir-4510
- hsa-mir-626
- hsa-mir-3118-4
- hsa-mir-1282
- hsa-mir-4515
- hsa-mir-3174
- hsa-mir-11181
- hsa-mir-3118-3
- hsa-mir-6882
- hsa-mir-190a
- hsa-mir-211
- hsa-mir-1233-1
- hsa-mir-1276
- hsa-mir-6085
- hsa-mir-1233-2
- hsa-mir-1268a
- hsa-mir-5701-1
- hsa-mir-630
- hsa-mir-1469
- hsa-mir-1302-10
- hsa-mir-3175
